Sorafenib tosylate
Homo sapiens, DSigDB

Evidence: text mining of abstracts

Genes named with it (133):
- ABCA1 (ATP binding cassette subfamily A member 1): PMID 20463608, 23226204, 21900390, 20525481, 24335681, 20616044
- ABCG2 (ATP binding cassette subfamily G member 2 (JR blood group)): PMID 22593228, 23265925, 21419625, 23843632, 23843632, 22978339
- ADAM17 (ADAM metallopeptidase domain 17): PMID 24393931, 21816126, 24581125, 24742411, 20404972, 23719667
- ADAMTS13 (ADAM metallopeptidase with thrombospondin type 1 motif 13): PMID 24175853, 24012098, 23258770, 23718670, 20478057, 22989572
- AFP (alpha fetoprotein): PMID 22492703, 24179621, 23880824, 22414760, 21985853, 23146514
- AK5 (adenylate kinase 5): PMID 20839031, 23462722, 21246251, 21594722, 24599799, 23887852
- AKR1B1 (aldo-keto reductase family 1 member B): PMID 23109869, 22318717, 24424503, 24583399, 22414764, 21785998
- ALB (albumin): PMID 23607614, 22089297, 22089297, 22184497, 21691893, 21481012
- ALK (ALK receptor tyrosine kinase): PMID 22725255, 22703830, 22617245, 20571071, 24712007
- ATP8A2 (ATPase phospholipid transporting 8A2): PMID 22665524, 21924262, 21168502, 22443474, 23279183, 20621496
- AURKB (aurora kinase B): PMID 22634842, 22958930, 20370649, 20007803, 21429393, 22263843
- BBS9 (Bardet-Biedl syndrome 9): PMID 22105587, 24365980, 23942544, 22710664, 20927524, 22987603
- BCL2 (BCL2 apoptosis regulator): PMID 20647330, 23154882, 22952216, 21608150, 22268697, 19810100
- BCL2L1 (BCL2 like 1): PMID 22952216, 21396851, 20799354, 22825469, 24885890, 21929745
- BECN1 (beclin 1): PMID 22843690, 22777740, 23393227, 24833845, 23877009
- BID (BH3 interacting domain death agonist): PMID 22015991, 21626051, 20580118, 21224376, 20881475, 23614653
- CASP3 (caspase 3): PMID 20087783, 19665156, 22176637, 24982368, 24481444, 24300920
- CASP8 (caspase 8): PMID 22390758, 24195809, 24307893, 24418169, 23877009, 19777160
- CASP9 (caspase 9): PMID 20197401, 24402682, 24307893, 24581722, 24366851, 22847887
- CCNB1 (cyclin B1): PMID 22923745, 21407223, 22027573, 22641227, 22187171
- CD34 (CD34 molecule): PMID 20813706, 20087783, 20980789, 23588838, 23171528, 24422672
- CD4 (CD4 molecule): PMID 22833259, 21215610, 23223899, 22156795, 20478057
- CDH2 (cadherin 2): PMID 24173109, 23111106, 23724131, 21145871, 22322234, 21220499
- CDKN2A (cyclin dependent kinase inhibitor 2A): PMID 22825469, 23724131, 23953412, 24422672, 24378831, 22067401
- CDT1 (chromatin licensing and DNA replication factor 1): PMID 23265925, 21419625, 21419625, 23277288, 23843632, 23843632
- COG3 (component of oligomeric golgi complex 3): PMID 21403401, 22386128, 21427706, 23890088, 21240686, 21248446
- COX8C (cytochrome c oxidase subunit 8C): PMID 22871485, 21102481, 23908138, 24275147, 23392173, 24989014
- CSF2 (colony stimulating factor 2): PMID 21427706, 20478057, 23796475, 22847887, 23958557, 20383346
- CSF3 (colony stimulating factor 3): PMID 20845054, 20845054, 23221058, 23221058, 24045661, 22011296
- CXCL12 (C-X-C motif chemokine ligand 12): PMID 22347360, 24149438, 21079155, 21079155, 22206574, 21349998
- CYCS (cytochrome c, somatic): PMID 23108376, 24581722, 24366851, 20473320, 21604268, 20054642
- CYGB (cytoglobin): PMID 24797816, 22927483, 21350850, 20395213, 23732299, 20637317
- CYP2C8 (cytochrome P450 family 2 subfamily C member 8): PMID 22912756, 23237922, 21266595, 21392074, 21350850, 21350850
- CYREN (cell cycle regulator of NHEJ): PMID 22268182, 23255750, 22434049, 22188900, 25032190, 21674650
- DCR (Down syndrome chromosome region): PMID 21445543, 23291076, 24012098, 22270258, 24457121, 24046163
- DDR2 (discoidin domain receptor tyrosine kinase 2): PMID 19931124, 21767916, 21756335, 21721105, 23346016, 22677881
- EGF (epidermal growth factor): PMID 21248446, 23822114, 24885890, 21293487, 21592708, 19832927
- EGFR (epidermal growth factor receptor): PMID 22514082, 21576636, 23079575, 20829129, 24696596, 24380851
- EIF4EBP1 (eukaryotic translation initiation factor 4E binding protein 1): PMID 22929805, 23142281, 21487053, 21768474, 21813464, 20692828
- ELF3 (E74 like ETS transcription factor 3): PMID 21834756, 23376066, 21601561, 20414921, 21407223, 23474115
- EPHB2 (EPH receptor B2): PMID 20491617, 22147414, 20191303, 19910069, 22433711, 23409093
- ERBB2 (erb-b2 receptor tyrosine kinase 2): PMID 22954665, 24216699, 24744799, 23563900, 23876062, 22412143
- F9 (coagulation factor IX): PMID 22116493, 23395995, 24886354, 21348907, 22280970, 22890083
- FGF13 (fibroblast growth factor 13): PMID 22351746, 22351746, 22419019, 21753785, 21753785, 19777160
- FLT1 (fms related receptor tyrosine kinase 1): PMID 20351323, 25105094, 20012482, 21767516, 24367212, 20396977
- FLT4 (fms related receptor tyrosine kinase 4): PMID 22519770, 21223684, 22357220, 23204874, 20190562, 22394203
- GCK (glucokinase): PMID 18789732, 24169494, 23984984, 21785998, 22752248, 22383427
- GINS1 (GINS complex subunit 1): PMID 21554206, 25017943, 20682655, 20682655, 20631069, 24220937
- GYPE (glycophorin E (MNS blood group)): PMID 21673874, 22912756, 24797816, 22736425, 20706860, 23237922
- HBA1 (hemoglobin subunit alpha 1): PMID 24396030, 22176637, 20197396, 21592708, 23257893, 24632756
- HBB (hemoglobin subunit beta): PMID 23956442, 24272080, 20435479, 20451414, 24743205, 20698227
- HLP (hyperkeratosis lenticularis perstans): PMID 24872323, 24797816, 20706860, 20706860, 21911167, 23673446
- HPD (4-hydroxyphenylpyruvate dioxygenase): PMID 23108376, 21030045, 24691568, 20031962, 22130231
- HRAS (HRas proto-oncogene, GTPase): PMID 23224737, 21240686, 21248446, 22433711, 21538283, 21224376
- HSD17B1 (hydroxysteroid 17-beta dehydrogenase 1): PMID 24244338, 22596232, 24918061, 23769634, 21334406, 23958557
- HYCC1 (hyccin PI4KA lipid kinase complex subunit 1): PMID 22873626, 20535967, 23324079, 21445543, 21971559, 23431262
- IDE (insulin degrading enzyme): PMID 22683636, 21518487, 21929745, 22286758, 21368833, 22751450
- IFNA1 (interferon alpha 1): PMID 23107224, 22126730, 24124745, 23371277, 20948275, 21464158
- IFNA17 (interferon alpha 17): PMID 22089153, 24427834, 20418202, 21738352, 22906119, 22906119
- IFT46 (intraflagellar transport 46): PMID 24374901, 24374901, 22374331, 22374331, 22692704, 24045661
- IGFBP1 (insulin like growth factor binding protein 1): PMID 23863897, 24272080, 24159601, 24465768, 24465768, 21203386
- IL10 (interleukin 10): PMID 21150720, 21712444, 21215610, 23822114, 23337882, 20637838
- IL2 (interleukin 2): PMID 20106881, 20532778, 24063860, 19757215, 24892254, 19962921
- IL3 (interleukin 3): PMID 24598448, 23073628, 23669368, 22971013, 23560534, 22927251
- IL6 (interleukin 6): PMID 24045150, 23822114, 23223899, 24142532, 21352471, 23337882
- INS (insulin): PMID 22894676, 21943068, 24197135, 20685771, 24086526, 21160981
- JAK2 (Janus kinase 2): PMID 22513837, 23358589, 21705501, 22507781, 22406995, 23560534
- KDR (kinase insert domain receptor): PMID 21239203, 23227538, 24096267, 23142289, 24368209, 24902850
- KIT (KIT proto-oncogene, receptor tyrosine kinase): PMID 20970876, 23058498, 24235841, 20372153, 20859121, 24423208
- KRT19 (keratin 19): PMID 23111106, 20300004, 21976532, 21976532, 21365478, 23958557
- LARP6 (La ribonucleoprotein 6, translational regulator): PMID 21030044, 21544629, 23460968, 22588555, 20428777, 23305097
- LDHA (lactate dehydrogenase A): PMID 24321257, 23956442, 21481012, 22438405, 24692698, 19915982
- MAP3K1 (mitogen-activated protein kinase kinase kinase 1): PMID 24858691, 21691147, 20117835, 24573550, 24422672, 24375110
- MAPK14 (mitogen-activated protein kinase 14): PMID 22097958, 20337484, 21689083, 21689083, 20621496
- MAPK3 (mitogen-activated protein kinase 3): PMID 21487100, 20649572, 20736856, 23316005, 24633454, 24633454
- MCL1 (MCL1 apoptosis regulator, BCL2 family member): PMID 23154882, 21351273, 22952216, 22433711, 21608150, 19554262
- MET (MET proto-oncogene, receptor tyrosine kinase): PMID 24204170, 24045150, 23182627, 24700742, 23167786, 23568548
- MMP9 (matrix metallopeptidase 9): PMID 22796153, 22773582, 22773582, 21826440, 23658488
- MTOR (mechanistic target of rapamycin kinase): PMID 20559742, 24222142, 23151723, 24405594, 24696596, 22994652
- MYC (MYC proto-oncogene, bHLH transcription factor): PMID 24089139, 23568548, 22926753, 24434019, 24885948, 22067401
- NFKB2 (nuclear factor kappa B subunit 2): PMID 22318717, 20149262, 23299930, 22773582, 23424039
- NSG1 (neuronal vesicle trafficking associated 1): PMID 23298903, 24113128, 23018309, 21878748, 24571452, 22479189
- OPTN (optineurin): PMID 22020623, 23839492, 22466477, 21669561, 21896713, 21593445
- OXSM (3-oxoacyl-ACP synthase, mitochondrial): PMID 23255750, 21237692, 23112096, 20427383, 21715183, 21469981
- PARP2 (poly(ADP-ribose) polymerase 2): PMID 24402682, 24581722, 20301194, 23340175, 23824064, 23543326
- PAX3 (paired box 3): PMID 22027573, 22641227, 22479189, 23479136, 24833845, 22187171
- PCNA (proliferating cell nuclear antigen): PMID 20470863, 23298903, 21806996, 22353776, 20884624, 24127012
- PDGFRA (platelet derived growth factor receptor alpha): PMID 22665524, 22960170, 22065192, 20208561, 21419931, 21268291
- PDGFRB (platelet derived growth factor receptor beta): PMID 23227538, 24096267, 23979492, 22304225, 20432191, 23785399
- PGF (placental growth factor): PMID 23046674, 20962354, 20166888, 22032637, 22130231, 24987823
- PGP (phosphoglycolate phosphatase): PMID 21518487, 24885890, 20197401, 24817927, 23314174
- PHETA1 (PH domain containing endocytic trafficking adaptor 1): PMID 21481133, 20593073, 20416968, 22353776, 23812726, 23152014
- PLXNA3 (plexin A3): PMID 22654451, 21367805, 24053564, 23718670, 20368568, 24046163
- POLD4 (DNA polymerase delta 4, accessory subunit): PMID 22318717, 22097958, 22986232, 23790465, 22583422, 20969960
- PPARG (peroxisome proliferator activated receptor gamma): PMID 21551262, 22263843, 20567987, 24355408, 21386818, 20465381
- PR@: PMID 22675707, 22202424, 18789732, 21527590, 24614178, 21224677
- PRDX2 (peroxiredoxin 2): PMID 24244338, 21419625, 21924262, 20099300, 22784096, 20117835
- PTEN (phosphatase and tensin homolog): PMID 23845703, 23193917, 24422672, 23416162, 23471579, 22096025
- PTK2B (protein tyrosine kinase 2 beta): PMID 19862815, 22978339, 20490331, 19913321, 23682582, 20502062
- RAF1 (Raf-1 proto-oncogene, serine/threonine kinase): PMID 24405594, 24569458, 20149658, 24423208, 23785399, 23107224
- RASGRF1 (Ras protein specific guanine nucleotide releasing factor 1): PMID 22846866, 22374331, 24045150, 24687604, 24142532, 24700742
- RBM15 (RNA binding motif protein 15): PMID 21695929, 23751802, 22873625, 23715941, 22212950, 22497953
- RBP3 (retinol binding protein 3): PMID 21544629, 22678405, 23435877, 23435877, 21970874
- RHO (rhodopsin): PMID 23508753, 24204046, 20166888, 22466477, 24790858
- RNASEH2A (ribonuclease H2 subunit A): PMID 21062976, 21062976, 24858691, 20301194, 24378831, 22821509
- RPN2 (ribophorin II): PMID 20647702, 21695438, 21544629, 20845054, 23532594, 24748871
- RPS6KB1 (ribosomal protein S6 kinase B1): PMID 21319287, 23376066, 23845703, 21622715, 22406992, 23674352
- SETD2 (SET domain containing 2, histone lysine methyltransferase): PMID 21959062, 22981172, 23563900, 24611881, 23171528, 23299930
- SGSM3 (small G protein signaling modulator 3): PMID 23835194, 23890088, 21900390, 22549288, 21237692, 22357220
- SLC17A5 (solute carrier family 17 member 5): PMID 22342553, 21748296, 24457121, 23980084, 23981115, 24423918
- SLC22A1 (solute carrier family 22 member 1): PMID 23984399, 23984399, 23532667, 23532667, 23482500
- SMUG1 (single-strand-selective monofunctional uracil-DNA glycosylase 1): PMID 21745288, 22551397, 23564596, 22435913, 24380047, 21537838
- SNRPN (small nuclear ribonucleoprotein polypeptide N): PMID 23563900, 20921950, 24755660, 24321339, 23936348
- STAT3 (signal transducer and activator of transcription 3): PMID 20470863, 23908138, 21360571, 21531053, 20197401, 20490331
- TACR2 (tachykinin receptor 2): PMID 24149438, 21079155, 21349998, 23630186, 24242874, 24661286
- TEK (TEK receptor tyrosine kinase): PMID 22692704, 22419019, 21233403, 24365125, 22297207
- TFE3 (transcription factor binding to IGHM enhancer 3): PMID 23388504, 22466090, 22846866, 22138044, 24216699, 24330766
- TG (thyroglobulin): PMID 21186953, 23009688, 24728162, 20392874, 21049464, 24768112
- THM (thymoma): PMID 20970876, 23090205, 23090205, 20859121, 20859121, 24674875
- TIMM8A (translocase of inner mitochondrial membrane 8A): PMID 24788469, 20490331, 24692698, 23187461, 20809412
- TLK2 (tousled like kinase 2): PMID 21789159, 21567083, 23812399, 23113752, 23341802, 23145926
- TM7SF2 (transmembrane 7 superfamily member 2): PMID 21567441, 22692704, 21233403, 21233403, 24365125
- TNF (tumor necrosis factor): PMID 21847523, 23123700, 22736425, 24220937, 24220937, 20926530
- TNFRSF10B (TNF receptor superfamily member 10b): PMID 21601561, 20884624, 22978563, 23053497, 24086526, 21725212
- TNFSF10 (TNF superfamily member 10): PMID 20071162, 21537838, 21601561, 24220937, 22978563, 24571452
- TP53 (tumor protein p53): PMID 25034287, 21538283, 23298903, 23862748, 20179216, 22678405
- TPM3 (tropomyosin 3): PMID 24743192, 24451769, 24260231, 23243060, 23263993
- TRAPPC9 (trafficking protein particle complex subunit 9): PMID 20010948, 21903858, 24583149, 24195809, 22918681, 23900000
- TSC1 (TSC complex subunit 1): PMID 21608150, 21205925, 21109933, 23741443, 20178713, 20623346
- VEGFA (vascular endothelial growth factor A): PMID 24891362, 21427557, 23788857, 20567987, 22188900, 23157042
- VHL (von Hippel-Lindau tumor suppressor): PMID 22322364, 23724410, 20368728, 21407223, 23299930, 21878748
- XRCC1 (X-ray repair cross complementing 1): PMID 21481133, 21388825, 23971370, 20954332, 24374450, 24247547
- ZHX2 (zinc fingers and homeoboxes 2): PMID 22514082, 23412107, 24380851, 20396977, 21351273, 20149658
